# methionyl glutamyl tRNA synthetase complex

Organism: Nakaseomyces glabratus CBS 138
Source: Gene Ontology annotations
Aspect: cellular component
Evidence codes: IEA electronic annotation

A complex consisting of methionyl- and glutamyl-tRNA synthetases. The tRNA synthetases present in the complex bind to their cognate tRNAs more efficiently than they do as monomers.

Genes annotated directly (1):
- CAGL0C01947g: part of, IEA

Identifier: GO:0017102
Parent terms: is a protein-containing complex; part of cytoplasm
